GO term: L-methionine biosynthetic process
Species: Aspergillus nidulans FGSC A4
Database: Gene Ontology annotations
Description: The chemical reactions and pathways resulting in the formation of L-methionine, the L-enantiomer of (2S)-2-amino-4-(methylsulfanyl)butanoic acid.
Identifier: GO:0071265
Synonyms: L-methionine anabolism; L-methionine biosynthesis; L-methionine formation; L-methionine synthesis
Parent terms: is a sulfur amino acid biosynthetic process; is a L-methionine metabolic process; is a aspartate family amino acid biosynthetic process
Child terms with annotated genes: 'de novo' L-methionine biosynthetic process (3); L-methionine salvage (1)
Aspect: biological process
Evidence codes: IBA biological aspect of ancestor; IEA electronic annotation; IMP mutant phenotype

Genes annotated directly (8):
- AN2882: involved in, IEA
- ANIA_05883 (methylenetetrahydrofolate reductase (NAD(P)H) MET13): involved in, IBA; IEA | acts upstream of or within, IMP PMID:17257865
- ANIA_02042 (FAD binding domain protein): involved in, IBA
- ANIA_08215 (methylenetetrahydrofolate reductase (NAD(P)H) MET12): involved in, IBA | acts upstream of or within, IMP PMID:17257865
- ANIA_01446 (cystathionine gamma-lyase CYS3): acts upstream of or within, IMP PMID:19685245
- ANIA_04443 (5-methyltetrahydropteroyltriglutamate-homocysteine S-methyltransferase): involved in, IBA; IEA | acts upstream of or within, IMP PMID:393259; IMP PMID:4571410
- ANIA_04793 (aspartate-semialdehyde dehydrogenase): involved in, IEA
- metE: involved in, IBA

Further genes annotated to more specific terms (2):
cysD, metG
